Organism: Homo sapiens
Source: miEAA, miRPathDB GO Biological process mature

microRNAs (1):
- hsa-miR-605-3p

microRNA set: regulation of macrophage migration
